proteasome accessory complex
Macaca mulatta, Gene Ontology annotations

A protein complex, that caps one or both ends of the proteasome core complex and regulates entry into, or exit from, the proteasome core complex.

Identifier: GO:0022624
Parent terms: is a protein-containing complex; part of proteasome complex; part of intracellular anatomical structure
Child terms with annotated genes: proteasome regulatory particle (23); proteasome activator complex (3)
Aspect: cellular component
Evidence codes: IEA electronic annotation

Genes annotated directly: part of, IEA (13):
PSMC3, PSMC4, PSMC5, PSMD1, PSMD11, PSMD12, PSMD13, PSMD14, PSMD2, PSMD3, PSMD4, PSMD5, PSMD8

Further genes annotated to more specific terms (13):
- F7ALC4
- F7HHF9
- PSMC1 (proteasome 26S subunit, ATPase 1)
- PSMC2 (proteasome 26S subunit, ATPase 2)
- PSMC6 (proteasome 26S subunit, ATPase 6)
- PSMD10 (proteasome 26S subunit, non-ATPase 10)
- PSMD6 (proteasome 26S subunit, non-ATPase 6)
- PSMD7 (proteasome 26S subunit, non-ATPase 7)
- PSMD9 (proteasome 26S subunit, non-ATPase 9)
- PSME1 (proteasome activator subunit 1)
- PSME2 (proteasome activator subunit 2)
- PSME3 (proteasome activator subunit 3)
- SEM1 (SEM1 26S proteasome subunit)
